# PMC5577301-in-17-237-s001.xls-AR Downregulated DEGs-Kidney GDS724 GENE AR

Organism: Homo sapiens
Source: Enrichr library Rummagene transcription factors
Set type: gene sets mined from supplementary tables of open-access papers
Resource: https://rummagene.com/

Genes (186):
ABCC2, ACAA1, ACADM, ACADSB, ACAT1, ACO2, ACSM2A, ACSM2B, ADAM2, ADGRF5, AFM, AKR1B10, AKR1B15, AKR1C1, AKR1C2, AKR1C3, AKR1C4, AKR7A2, AKR7A3, AKR7L, ALB, ALDH2, ALDH3A2, ALDH4A1, ALDH6A1,
ALDH7A1, ALDOB, AOC1, AOX1, APOC3, APOH, APOM, AQP1, ARHGAP22, ARHGAP5, ARHGEF17, ASPA, ASS1, ATP1B1, AZGP1, BBOX1, CA12, CA2, CALB1, CDC50B, CLCNKA, CLCNKB, CLDN8, CLIC5, CPN2,
CRABP2, CRYM, CRYZ, CYB5A, CYP17A1, CYP4F3, DDC, DEFB1, DIO1, DNA2, DSP, EFCAB11, EFHD1, EHHADH, EIF2B1, ENPEP, EPHB2, EPX, ESRRG, FABP1, FBP1, FBXO21, FDX1, FGF9, FMO1,
FOXI1, G6PC1, GADD45A, GATM, GLS, GLYAT, GPC5, GPD1, GRHPR, GSTA1, GSTA2, GSTA3, GSTA5, HADH, HAO1, HECW1, HIBCH, HMGCR, HPD, HSD11B2, KCNJ15, KDSR, KL, KLK1, KNG1,
LGALS2, LRP2, LRP6, LRRTM2, LZTS3, MAOB, MAP7, MIA3, MME, MPHOSPH8, MT1X, MT2A, MYF5, MYL1, NQO2, PC, PCCA, PCK1, PCK2, PDZK1IP1, PEBP1, PEPD, PEX5, PFKFB1, PHF24,
PHYH, PI15, PLCL1, PLG, PODXL, PPP1R3A, PRODH2, PROZ, PYGO1, QDPR, RANBP6, RBP4, RCOR1, RFXANK, RIDA, SDC1, SELENBP1, SERPINA5, SERPINA7, SH3YL1, SLC10A2, SLC12A3, SLC14A1, SLC16A4, SLC16A7,
SLC17A3, SLC1A1, SLC22A2, SLC27A2, SLC34A1, SLC37A4, SLC4A4, SLC5A12, SLC5A6, SLC7A7, SMPDL3A, SORD, SPTA1, ST8SIA1, STAM2, SULT1C2, TACR2, THY1, TJP1, TKTL1, TNIK, TST, UBE2H, UGT1A3, UGT1A4,
UGT1A5, UGT2B10, UGT2B11, UGT2B15, UGT2B17, UGT2B28, UGT2B4, UGT2B7, WIF1, XPNPEP2, ZNF804A

Study: PMC5577301, GDS724
